Gene set: NPSR1-AS1
Species: Homo sapiens
Database: Enrichr library lncHUB lncRNA Co-Expression
Set type: genes whose expression correlates most with the named gene across public RNA-seq samples
Resource: https://amp.pharm.mssm.edu/lnchub/

Genes (100):
- A1CF (APOBEC1 complementation factor)
- ACOX1 (acyl-CoA oxidase 1)
- ACTR3C (actin related protein 3C)
- ADAM20 (ADAM metallopeptidase domain 20)
- ANGPTL8 (angiopoietin like 8)
- ANKRD61 (ankyrin repeat domain 61)
- ARL13A (ARF like GTPase 13A)
- ARL5B (ARF like GTPase 5B)
- ASIC5 (acid sensing ion channel subunit family member 5)
- AVL9 (AVL9 cell migration associated)
- BRAF (B-Raf proto-oncogene, serine/threonine kinase)
- BRCA2 (BRCA2 DNA repair associated)
- C5orf63 (chromosome 5 open reading frame 63)
- CARNMT1 (carnosine N-methyltransferase 1)
- CCSER1 (coiled-coil serine rich protein 1)
- CD200R1L (CD200 receptor 1 like)
- CHST13 (carbohydrate sulfotransferase 13)
- DGKH (diacylglycerol kinase eta)
- DIAPH2 (diaphanous related formin 2)
- DIP2C-AS1 (DIP2C antisense RNA 1)
- DLEU7 (deleted in lymphocytic leukemia 7)
- EVI5 (ecotropic viral integration site 5)
- FAM47A (family with sequence similarity 47 member A)
- FERD3L (Fer3 like bHLH transcription factor)
- FRK (fyn related Src family tyrosine kinase)
- FRYL (FRY like transcription coactivator)
- FSCB (fibrous sheath CABYR binding protein)
- FSIP2 (fibrous sheath interacting protein 2)
- FZD5 (frizzled class receptor 5)
- GCNT7 (glucosaminyl (N-acetyl) transferase family member 7)
- GDAP2 (ganglioside induced differentiation associated protein 2)
- GPC3 (glypican 3)
- GPR52 (G protein-coupled receptor 52)
- GPR82 (G protein-coupled receptor 82)
- HNF4G (hepatocyte nuclear factor 4 gamma)
- INO80D (INO80 complex subunit D)
- IQCM (IQ motif containing M)
- KDM7A (lysine demethylase 7A)
- LARP4 (La ribonucleoprotein 4)
- LCOR (ligand dependent nuclear receptor corepressor)
- LIMD1 (LIM domain containing 1)
- LIN7C (lin-7 cell polarity scaffold C)
- MAP3K2 (mitogen-activated protein kinase kinase kinase 2)
- MBNL3 (muscleblind like splicing regulator 3)
- N4BP2L2 (NEDD4 binding protein 2 like 2)
- NCR3LG1 (natural killer cell cytotoxicity receptor 3 ligand 1)
- NFAT5 (nuclear factor of activated T cells 5)
- NHLRC2 (NHL repeat containing 2)
- NPSR1 (neuropeptide S receptor 1)
- OCLM
- OR13H1 (olfactory receptor family 13 subfamily H member 1)
- OR1N2 (olfactory receptor family 1 subfamily N member 2)
- OR2D2 (olfactory receptor family 2 subfamily D member 2)
- PANK3 (pantothenate kinase 3)
- PAQR9 (progestin and adipoQ receptor family member 9)
- PBOV1 (prostate and breast cancer overexpressed 1)
- POF1B (POF1B actin binding protein)
- POU5F2 (POU domain class 5, transcription factor 2)
- PPARA (peroxisome proliferator activated receptor alpha)
- PRELID2 (PRELI domain containing 2)
- PRSS48 (serine protease 48)
- PTBP3 (polypyrimidine tract binding protein 3)
- PUS7L (pseudouridine synthase 7 like)
- RC3H1 (ring finger and CCCH-type domains 1)
- RNF128 (ring finger protein 128)
- ROCK2 (Rho associated coiled-coil containing protein kinase 2)
- RPS6KA3 (ribosomal protein S6 kinase A3)
- SCML1 (Scm polycomb group protein like 1)
- SEMA4G (semaphorin 4G)
- SLC10A5 (solute carrier family 10 member 5)
- SLC60A2 (solute carrier family 60 member 2)
- SLC67A2 (solute carrier family 67 member 2)
- SLC9C1 (solute carrier family 9 member C1)
- SMAD5 (SMAD family member 5)
- SPAM1 (sperm adhesion molecule 1)
- SPDYE1 (speedy/RINGO cell cycle regulator family member E1)
- SPDYE16 (speedy/RINGO cell cycle regulator family member E16)
- SPDYE5 (speedy/RINGO cell cycle regulator family member E5)
- SUGT1 (SGT1 assembly cochaperone of MIS12 kinetochore complex)
- TAMM41 (TAM41 mitochondrial translocator assembly and maintenance homolog)
- TAS2R13 (taste 2 receptor member 13)
- TAS2R19 (taste 2 receptor member 19)
- TAS2R3 (taste 2 receptor member 3)
- TAS2R30 (taste 2 receptor member 30)
- TAS2R4 (taste 2 receptor member 4)
- TAS2R50 (taste 2 receptor member 50)
- TEX47 (testis expressed 47)
- TOR1AIP2 (torsin 1A interacting protein 2)
- TYW5 (tRNA-yW synthesizing protein 5)
- UBE3D (ubiquitin protein ligase E3D)
- UBN2 (ubinuclein 2)
- USP37 (ubiquitin specific peptidase 37)
- USP45 (ubiquitin specific peptidase 45)
- VPS13A (vacuolar protein sorting 13 homolog A)
- WDR74 (WD repeat domain 74)
- XYLB (xylulokinase)
- ZNF124 (zinc finger protein 124)
- ZNF460 (zinc finger protein 460)
- ZNF518A (zinc finger protein 518A)
- ZNF91 (zinc finger protein 91)
